Organism: Homo sapiens
Source: MSigDB 2026.2.Hs, GO biological process

Members (13):
- APOE (apolipoprotein E)
- DRD1 (dopamine receptor D1)
- DRD2 (dopamine receptor D2)
- EPHB2 (EPH receptor B2)
- GRP (gastrin releasing peptide)
- GRPR (gastrin releasing peptide receptor)
- MEF2C (myocyte enhancer factor 2C)
- NPAS2 (neuronal PAS domain protein 2)
- NTSR1 (neurotensin receptor 1)
- PENK (proenkephalin)
- PRKAR1B (protein kinase cAMP-dependent type I regulatory subunit beta)
- RAG1 (recombination activating 1)
- UCN (urocortin)

Gene set: GOBP_REGULATION_OF_FEAR_RESPONSE
regulation of fear response
Exact source: GO:1903365
